# GOMF_CYCLASE_ACTIVITY

Organism: Homo sapiens
Source: MSigDB 2026.2.Hs, GO molecular function

cyclase activity

Members (21):
ADCY4, NPR1, ADCY8, ADCY7, NPR2, ADCY1, GUCY2D, GUCY1A1, ADCY2, ADCY6, TKFC, GUCY1B1, ADCY5, GUCY2F, RTCA, ADCY10, GUCY2C, GUCY1A2, ADCY3, DGLUCY, ADCY9

Exact source: GO:0009975
